GO term: cellular response to interleukin-7
Species: Homo sapiens
Database: Gene Ontology annotations
Description: Any process that results in a change in state or activity of a cell (in terms of movement, secretion, enzyme production, gene expression, etc.) as a result of an interleukin-7 stimulus.
Identifier: GO:0098761
Synonyms: cellular response to IL-7
Parent terms: is a cellular response to cytokine stimulus; is a response to interleukin-7
Child terms with annotated genes: interleukin-7-mediated signaling pathway (8)
Aspect: biological process
Evidence codes: IEA electronic annotation

Genes annotated directly (1):
- JAK1 (Janus kinase 1): involved in, IEA

Further genes annotated to more specific terms (7):
TSLP, STAT1, JAK3, IL7R, STAT5A, IL2RG, IL7
